Organism: Homo sapiens
Source: ChEA3, GTEx co-expression library
Content: the 300 genes whose expression follows the factor's most closely across GTEx samples

Co-expressed genes (300):
CLK3, CRTC2, ZBTB48, NDOR1, NARF, SAP25, CCDC159, CLASRP, GMEB2, DHX34, PPP1R35, TEPSIN, LRCH4, MIIP, WASH2P, YJU2B, OGFR, ELL, RNF166, KRI1, CORO7, USF1, LEMD2, PRR14, DCAF15,
ARID3B, TAFAZZIN, PNPLA6, UIMC1, TBC1D10B, CCDC9, DEF6, CDK11A, TRABD, UBXN11, GPS2, ZNF276, ZNF335, YY1AP1, CEP131, POLL, SART1, CDK11B, TRAPPC14, CSNK1G2, SIPA1, TCIRG1, VPS16, CXorf65, GRAMD1A,
PHF12, GPR18, U2AF1L4, TMEM234, RELT, INTS15, TMUB2, TSSC4, CARD19, RAD9A, TOP3B, AXIN1, ABHD16B, FMNL1, LPAR2, ANKRD13D, DAXX, RASAL3, ARHGAP45, STARD3, XRCC3, TRMT2A, KLHDC4, TBC1D10C, CSNK1D,
ACAP1, NOSIP, TOR2A, ARRDC1-AS1, PCYOX1, ARHGAP4, AKAP8L, EFHD2, ARHGAP9, XAB2, MTMR3, MYO9B, ZNF394, CNOT3, ARHGEF1, CAPN10, MED25, WRAP73, VPS28, FAM53C, MHENCR, FAM193B, PNKP, TAF10, UNC13D,
MED15, DENND1C, ATP13A1, AKAP17A, CCDC61, GRK6, STK40, ZFAND2B, ITGB2-AS1, CHFR, AKNA, ARSA, ARMH1, PSTPIP1, PCED1B-AS1, SYTL3, ATG16L2, RALY, GGA3, CNPY3, ZAP70, PBX2, PTPN7, BANP, ANXA2R,
ZC3H18, STRADA, PRMT2IP, ARAP1, TSSK3, SHISAL2A, IARS2, MBTPS2, SLC25A28, ZNF746, MEI1, FGD3, ZNF707, CHKB, CD6, PARVG, MAP4K2, SIRPG, STX5, SMG9, OGFOD2, API5, KLRK1, UBASH3A, HLA-B,
RFX1, LMBR1L, SLC30A9, TTC16, CD7, ITGAL, ATAD3B, NCKAP1, AOAH, PCNX3, JAK3, SCML4, GAK, CLDND2, CD37, ZNF513, ZNF787, RIN3, IL12RB1, RNF31, LIMD2, EGLN2, ZBP1, WASHC1, TUBGCP2,
ANAPC2, PLCB2, DHX16, WAS, RAB24, APBA3, HGS, SBNO2, GMIP, ADAM8, ARHGAP25, CD2, TRMT1, MXD3, PGS1, SAMD3, STXBP2, HBB, ITGAX, SH2B2, TMEM259, SLC45A4, PIK3R5, PRAM1, GTPBP1,
GRAP2, GPSM3, SLX1A, OPA1, RAB2A, NSUN5, LCP2, PARP10, ZNF414, DOK2, CLTC, IRF3, DEDD2, HCST, INPP5D, POLM, TYK2, ISG20, ATG4B, SLC9A8, C3orf62, RNF44, THEMIS2, TRAF3IP3, GPR108,
CD96, VAV1, SGF29, MAD2L2, UNC119, CD247, TSEN54, EHD1, ARRB2, AMDHD2, STK10, STK11, NT5DC4, ZNF688, MUS81, HSPBAP1, HSF1, TACC3, NCR1, SHARPIN, CD3D, PAXX, RASSF1, TSPAN32, TAGAP,
ZNF316, PYHIN1, PPP4C, INO80E, ZNF839, NFKBID, RPL7L1, NINJ1, LAT, MBLAC2, LINC02481, ZNF692, C1orf159, PSENEN, ARRDC5, UTP14C, H2BC11, HBA2, PIDD1, PHF21A, GRK2, KLRB1, NUCKS1, TLE3, DUS2,
NOC4L, PILRA, DENND4B, ACTR5, PPP6R1, CTDP1, SLA2, IL2RG, GZMM, SLC35G5, CD244, E4F1, C11orf58, PHF1, TBX21, DNAH17, DEDD, CD5, LILRB2, B4GALT3, LTB, MMUT, SEMA3F-AS1, TMIGD2, BIN2

Transcription factor: ZBTB17 (zinc finger and BTB domain containing 17)
